ABCB10
Homo sapiens, miEAA, miRTarBase mature

microRNAs (5):
hsa-let-7b-5p, hsa-miR-192-5p, hsa-miR-215-5p, hsa-miR-24-3p, hsa-miR-30a-5p
